Organism: Xenopus tropicalis
Source: Gene Ontology annotations
Aspect: molecular function
Evidence codes: IBA biological aspect of ancestor; IEA electronic annotation

Genes annotated directly (2):
- lsm10 (LSM10, U7 small nuclear RNA associated): enables, IBA
- lsm11 (LSM11, U7 small nuclear RNA associated): enables, IEA; IBA

GO term: U7 snRNA binding
Binding to a U7 small nuclear RNA (U7 snRNA).
Identifier: GO:0071209
Parent terms: is a snRNA binding
